# GOBP_CILIUM_DISASSEMBLY

Organism: Mus musculus
Source: MSigDB 2026.2.Mm, GO biological process

cilium disassembly

Members (14):
- Aurka (aurora kinase A)
- Ccdc66 (coiled-coil domain containing 66)
- Cdk1 (cyclin dependent kinase 1)
- Cstpp1 (centriolar satellite-associated tubulin polyglutamylase complex regulator 1)
- Hdac6 (histone deacetylase 6)
- Kif19a (kinesin family member 19A)
- Lrrc49 (leucine rich repeat containing 49)
- Map4 (microtubule-associated protein 4)
- Mark4 (MAP/microtubule affinity regulating kinase 4)
- Nedd9 (neural precursor cell expressed, developmentally down-regulated gene 9)
- Rrp7a (ribosomal RNA processing 7 homolog A)
- Tpgs1 (tubulin polyglutamylase complex subunit 1)
- Tpgs2 (tubulin polyglutamylase complex subunit 2)
- Ttll1 (tubulin tyrosine ligase-like 1)

Exact source: GO:0061523
